hypomyelinating leukodystrophy 21
Xenopus laevis, Alliance of Genome Resources disease annotations

A hypomyelinating leukodystrophy characterized by global developmental delay apparent from infancy with loss of motor, speech, and cognitive milestones in the first decades of life that has material basis in homozygous mutation in the POLR3K gene on chromosome 16p13.

Identifier: DOID:0070407
Synonyms: HLD21
Parent terms: is a autosomal recessive disease; is a hypomyelinating leukodystrophy
Evidence codes: IEA electronic annotation

Associated genes (1):
- polr3k.S (polymerase (RNA) III (DNA directed) polypeptide K, 12.3 kDa S homeolog): implicated via orthology, IEA based on POLR3K (Hsa)
